Organism: Homo sapiens
Source: Harmonizome dataset GO Biological Process Annotations 2025
Set type: biological process
Association: gene-biological process associations from curated gene annotations
Measurement: association by literature curation

Genes (9):
SLC6A2, MAPK15, SLC22A2, SLC22A3, SLC22A1, SLC6A3, SNCA, SLC29A4, SLC18A1

Gene list: dopamine uptake
The directed movement of dopamine into a cell. (Gene Ontology, GO_0090494)
Link: http://amigo.geneontology.org/amigo/term/GO:0090494
